GO term: regulation of growth
Species: Mus musculus
Database: Gene Ontology annotations
Description: Any process that modulates the frequency, rate or extent of the growth of all or part of an organism so that it occurs at its proper speed, either globally or in a specific part of the organism's development.
Identifier: GO:0040008
Parent terms: is a regulation of biological process
Regulates: regulates growth
Child terms with annotated genes: regulation of cell growth (447); cell competition in a multicellular organism (1); regulation of growth rate (8); negative regulation of growth (250); positive regulation of growth (319); regulation of developmental growth (406)
Aspect: biological process
Further genes annotated only to more specific terms: 656
Evidence codes: IEA electronic annotation; IGI genetic interaction; IMP mutant phenotype; ISO sequence orthology

Genes annotated directly (25):
- Bcl2 (B cell leukemia/lymphoma 2): acts upstream of or within, IMP PMID:7812968; IMP PMID:8170972
- Bcl2l1 (BCL2-like 1): acts upstream of or within, IMP PMID:10894153
- Ccnb2 (cyclin B2): acts upstream of or within, IMP PMID:9539739
- Dll1 (delta like canonical Notch ligand 1): involved in, IMP PMID:19562077
- Gap43 (growth associated protein 43): involved in, IEA
- Gpc3 (glypican 3): acts upstream of or within, IMP PMID:10402475; IGI with Ihh PMID:19590577
- Hoxb13 (homeobox B13): acts upstream of or within, IMP PMID:12679105
- Igfbp3 (insulin-like growth factor binding protein 3): acts upstream of or within, IGI with Igfbp4 PMID:16675541; IGI with Igfbp5 PMID:16675541
- Igfbp4 (insulin-like growth factor binding protein 4): acts upstream of or within, IGI with Igfbp3 PMID:16675541; IGI with Igfbp5 PMID:16675541
- Igfbp5 (insulin-like growth factor binding protein 5): acts upstream of or within, IGI with Igfbp3 PMID:16675541; IGI with Igfbp4 PMID:16675541
- Ihh (Indian hedgehog): acts upstream of or within, IGI with Gpc3 PMID:19590577
- Nell2 (NEL-like 2): involved in, ISO
- Opa3 (optic atrophy 3): acts upstream of or within, IMP PMID:18222992
- Phip (pleckstrin homology domain interacting protein): acts upstream of or within, IMP PMID:20816727
- Prkcb (protein kinase C, beta): involved in, ISO
- Ptch1 (patched 1): acts upstream of or within, IMP PMID:9262482
- Ptk2 (PTK2 protein tyrosine kinase 2): involved in, IEA
- Safb (scaffold attachment factor B): acts upstream of or within, IMP PMID:15798188
- Selenop (selenoprotein P): acts upstream of or within, IMP PMID:12574155; IMP PMID:14664694; IMP PMID:14704310
- Socs6 (suppressor of cytokine signaling 6): acts upstream of or within, IMP PMID:12052866 | involved in, IEA
- Tkt (transketolase): acts upstream of or within, IMP PMID:12167708
- Tle5 (TLE family member 5, transcriptional modulator): acts upstream of or within, IMP PMID:11984876
- Tmprss11d (transmembrane protease, serine 11d): involved in, ISO
- Vegfa (vascular endothelial growth factor A): acts upstream of or within, IMP PMID:10229225
- Vps54 (VPS54 GARP complex subunit): acts upstream of or within, IMP PMID:8815872
